Chondrosarcoma
Homo sapiens, Human Phenotype Ontology gene annotations

A slowly growing malignant neoplasm derived from cartilage cells.

Identifier: HP:0006765
Parent terms: is a Neoplasm of the skeletal system; is a Sarcoma

Genes with this phenotype in their diseases (6):
- EXT1 (exostosin glycosyltransferase 1): Multiple osteochondromas (ORPHA:321, very rare); exostoses, multiple, type 1 (OMIM:133700, 7/37); chondrosarcoma (OMIM:215300)
- IDH1 (isocitrate dehydrogenase (NADP(+)) 1): Maffucci syndrome (ORPHA:163634, occasional); Ollier disease (ORPHA:296, occasional)
- PTH1R (parathyroid hormone 1 receptor): Ollier disease (ORPHA:296, occasional)
- EXT2 (exostosin glycosyltransferase 2): Multiple osteochondromas (ORPHA:321, very rare); exostoses, multiple, type 2 (OMIM:133701, 1/18)
- IDH2 (isocitrate dehydrogenase (NADP(+)) 2): Maffucci syndrome (ORPHA:163634, occasional); Ollier disease (ORPHA:296, occasional)
- NR4A3 (nuclear receptor subfamily 4 group A member 3): extraskeletal myxoid chondrosarcoma (OMIM:612237)
